Relations of Homo sapiens NR1H2 in MSigDB transcription factor motif sets, through Pathway Commons

NR1H2 has its expression controlled by E4F1; ELK1; ETS1; GABPB1; SP1; TFAP4.